telomere tethering at nuclear periphery
Bos taurus, Gene Ontology annotations

The process in which a telomere is maintained in a specific location at the nuclear periphery.

Identifier: GO:0034398
Parent terms: is a telomere localization
Child terms with annotated genes: meiotic telomere tethering at nuclear periphery (2)
Aspect: biological process
Evidence codes: IBA biological aspect of ancestor

Genes annotated directly (2):
- NUP160 (nucleoporin 160): involved in, IBA
- NUP98 (nucleoporin 98 and 96 precursor): involved in, IBA

Further genes annotated to more specific terms (2):
TERB1 TERB2
